NPTX1
Homo sapiens, Enrichr library BioPlex 2017

Set type: proteins that physically interact with the named protein or belong to its complex
Resource: http://bioplex.hms.harvard.edu/

Genes (29):
- EPHA7 (EPH receptor A7)
- MMP10 (matrix metallopeptidase 10)
- ZPBP2 (zona pellucida binding protein 2)
- SIAE (sialic acid acetylesterase)
- DEFA1 (defensin alpha 1)
- CYB5D2 (cytochrome b5 domain containing 2)
- LYZL2 (lysozyme like 2)
- GXYLT1 (glucoside xylosyltransferase 1)
- TAFAZZIN (tafazzin, phospholipid-lysophospholipid transacylase)
- TM2D3 (TM2 domain containing 3)
- PNLIPRP1 (pancreatic lipase related protein 1)
- FCGR3B (Fc gamma receptor IIIb)
- PTCH1 (patched 1)
- IL12RB1 (interleukin 12 receptor subunit beta 1)
- LYPD1 (LY6/PLAUR domain containing 1)
- LYPD4 (LY6/PLAUR domain containing 4)
- HSD11B1 (hydroxysteroid 11-beta dehydrogenase 1)
- WNT7A (Wnt family member 7A)
- WNT5A (Wnt family member 5A)
- OGN (osteoglycin)
- LIPF (lipase F, gastric type)
- TCTN1 (tectonic family member 1)
- CD96 (CD96 molecule)
- NAPSA (napsin A aspartic peptidase)
- NECTIN3 (nectin cell adhesion molecule 3)
- IFI30 (IFI30 lysosomal thiol reductase)
- GDF3 (growth differentiation factor 3)
- LYZL1 (lysozyme like 1)
- CHST10 (carbohydrate sulfotransferase 10)
